Transcription factor: Gli2 (GLI-Kruppel family member GLI2)
Species: Mus musculus
Database: DoRothEA
Confidence scale: A (highest, curated) to E (lowest, predicted from motifs or co-expression)

Confidence A, negative mode of regulation (5):
Efemp1, Fas, Ifngr1, Lum, Ugcg

Confidence A, positive mode of regulation (10):
- Bcl2 (B cell leukemia/lymphoma 2)
- Ccnd1 (cyclin D1)
- Col5a2 (collagen, type V, alpha 2)
- Foxa2 (forkhead box A2)
- Foxe1 (forkhead box E1)
- Fst (follistatin)
- Gli1 (GLI-Kruppel family member GLI1)
- Pcna (proliferating cell nuclear antigen)
- Ptch1 (patched 1)
- Wnt2b (wingless-type MMTV integration siteWNT)
